Organism: Homo sapiens
Source: GenCC gene-disease validity submissions

Genes (1):
- EDN3 (endothelin 3): limited (autosomal dominant, Ambry Genetics); limited (unknown, Labcorp Genetics (formerly Invitae)) PMID:613712 PMID:8630502

Disease: Hirschsprung disease, susceptibility to, 4
Identifier: MONDO:0013384
